Pathway: Aldosterone from Steroidogenesis
Species: Mus musculus
Database: SMPDB, Enrichment Map gene sets
Identifier: SMP0121126
Note: members projected from human orthologs

Genes (8):
Agtr1a, Cyp11a1, Cyp11b2, Cyp21a1, Gnaq, Gnb1, Gng2, Hsd3b6
